# VAX2 human tf ARCHS4 coexpression

Organism: Homo sapiens
Source: Enrichr library ARCHS4 TFs Coexp
Set type: genes whose expression correlates most with the named gene across public RNA-seq samples
Resource: http://amp.pharm.mssm.edu/archs4

Genes (299):
AADAT, AC021016.7, AC090498.1, ACAD9, ACOT7, ADRM1, AGAP1, ALDH1B1, ANKRD13B, ANTKMT, ANXA2P3, AP2M1, AP3D1, ARFGAP1, ARHGAP39, ARMC6, ARV1, ATP5PDP3, ATP6V1B1, AURKAIP1, B4GALNT4, BAG2, BARX2, BCL7C, BEND5,
BOLA3, C1orf122, C1orf53, CACNG4, CALCOCO2, CAMK2N2, CBX8, CCDC25, CCDC43, CCDC74BP1, CCT7, CDH24, CDK5RAP2, CENPB, CENPV, CENPVL3, CENPW, CHCHD2, CHLSN, CLEC4F, CMTM8, CNPY2, COPRS, COPS7B, COX5A,
CRABP2, CRACR2B, CTB-63M22.1, CTD-2510F5.6, CTD-2574D22.6, CTU1, CTU2, CUEDC2, CYC1, DBNDD1, DCLRE1B, DCTPP1, DDRGK1, DDX49, DDX54, DDX59, DGKQ, DIAPH3, DIPK1B, DNAJC21, DPM2, DRC12, DTNB, E4F1, EBNA1BP2,
EEF1AKMT2, EIF3G, EIF3J, EIF4E2P2, EMC8, EPHB3, ERI3, EVI5L, FAIM, FAM241B, FBRSL1, FKBP7, FOXK2, FOXP4, FSD1, GADD45GIP1, GCSHP5, GINS2, GLRX3, GNAT1, GNB2, GPN3, GTF3C1, HDGF, HMGXB3,
HMX1, HOXB2, HOXC11, HOXD13, HPCAL1, HPRT1, HS3ST3A1, IGHVII-30-43, IKBIP, IMPG1, IPO4, IPPK, IQCJ-SCHIP1, KCNV2, KIF18B, KIF4A, KIF7, KLF16, KRT18, LARP1B, LDHBP2, LRFN4, LSM4, LSMEM2, LYAR,
LYPD1, MACO1, MAGEF1, MCAT, MDFI, METRN, METTL2A, MFF, MLF2, MMP20, MPC1, MRPL24, MRPL28, MRPL51, MRPL58, MTFP1, MZT1, NAA10, NABP2, NDUFS6, NEFM, NGF, NME2, NME4, NMU,
NOP14, NPHP4, NREP, NRL, NSUN5, NT5C3B, NTHL1, NUBP2, NUFIP1, OLA1P1, OPRPN, PACSIN3, PCBP4, PCDHB12, PCMTD1P2, PDCD5P1, PGP, PINX1, PLXNB2, POC1A, POLR3D, POMGNT2, POPDC3, PPA1, PPIL1,
PPP1R14B, PPP1R14BP3, PRAF2, PRDM13, PSMA7, PTBP1P, PTGES2, PTMS, PTS, RADIL, RBP3, RDH12, RESP18, RGS6, RHO, RHPN1, RNF2, ROM1, RP1-153P14.3, RP1-241P17.4, RP11-113C12.2, RP11-178L8.4, RP11-183G22.1, RP11-193E15.4, RP11-252I14.1,
RP11-256G5.1, RP11-321N4.5, RP11-334E6.2, RP11-475C16.1, RP11-481K9.4, RP11-483K5.2, RP11-512F24.1, RP11-520P18.1, RP11-57B24.1, RP11-64K12.1, RP11-685B14.1, RP11-6J24.3, RP11-864N7.2, RP3-455J7.3, RP4-583P15.15, RPL12P15, RPL12P2, RPL12P39, RPL13, RPL19P18, RPL23AP48, RPL31P63, RPL34P21, RPL35P1, RPL36A-HNRNPH2,
RPL3P4, RPL6P8, RPL7AP34, RPL7P13, RPS10, RPS18, RPS19P1, RPS2, RPS20P31, RPS26P2, RPS2P55, RPS7, RPS7P13, RPS7P5, RPS8, RS1, RSPH14, S100A13, SAPCD2, SCRIB, SEC13, SETD1A, SF3B4, SFXN4, SIRAL1,
SLC2A4RG, SLC5A6, SMAD7, SMIM11B, SNRNP48, SNRPD3, SNRPEP4, SRM, SRR, ST13P19, ST13P5, STAG3L4, STK25, SURF2, TCEAL5, TCOF1, TEDC1, TEDC2, TFPT, THOC7, TIMM13, TLX1, TMEM132A, TMEM177, TMEM98,
TP53RK, TPST1, TRAM1L1, TRAP1, TRIM32, TRNP1, TROAP, TSEN34, TUFM, TUSC2, UBE2E2, UNK, UPK2, URM1, VGLL1, WDR5, WWC1, ZMYND19, ZNF282, ZNF319, ZNF444, ZNF629, ZNF665, ZNF678
